resistance to chemicals: normal (latrunculin A)
Saccharomyces cerevisiae S288C, Saccharomyces Genome Database phenotype annotations

Parent terms: is a resistance to chemicals: normal

Genes whose perturbation gives this phenotype (1):
- VMA3 (H(+)-transporting V0 sector ATPase subunit c): unspecified, classical genetics PMID:16794315
